GO term: constitutive heterochromatin formation
Species: Gallus gallus
Database: Gene Ontology annotations
Description: The compaction of chromatin into heterochromatin, a conformation that is refractory to transcription and in that involves the methylation of histone H3K9. Constitutive heterochromatin cannot be converted back to euchromatin, the transcriptionally-active conformation.
Identifier: GO:0140719
Synonyms: constitutive heterochromatin assembly
Parent terms: is a heterochromatin formation
Child terms with annotated genes: DNA methylation-dependent constitutive heterochromatin formation (16); pericentric heterochromatin formation (2); subtelomeric heterochromatin formation (6); transposable element silencing by heterochromatin formation (14)
Aspect: biological process
Evidence codes: IBA biological aspect of ancestor; IEA electronic annotation

Genes annotated directly (1):
- MPHOSPH8 (M-phase phosphoprotein 8): involved in, IBA; IEA

Genes annotated directly: involved in, IEA (4):
ATRX, MORC1, PPHLN1, TASOR

Further genes annotated to more specific terms (26):
- SMYD5 (SMYD family member 5)
- SETDB1 (SET domain bifurcated histone lysine methyltransferase 1)
- G2E3 (G2/M-phase specific E3 ubiquitin protein ligase)
- DNMT3A (DNA methyltransferase 3 alpha)
- MBD3 (methyl-CpG binding domain protein 3)
- RIF1 (replication timing regulatory factor 1)
- DNMT1 (DNA methyltransferase 1)
- SIRT1 (sirtuin 1)
- TRIM28 (tripartite motif containing 28)
- ATF7IP (activating transcription factor 7 interacting protein)
- HAT1 (histone acetyltransferase 1)
- DOT1L (DOT1 like histone lysine methyltransferase)
- FKBP6 (FK506 binding protein 6)
- MAEL (maelstrom spermatogenic transposon silencer)
- TDRD5 (tudor domain containing 5)
- MBD2 (methyl-CpG binding domain protein 2)
- TDRD1 (tudor domain containing 1)
- SMARCA5 (SWI/SNF related, matrix associated, actin dependent regulator of chromatin, subfamily a, member 5)
- SUZ12 (SUZ12 polycomb repressive complex 2 subunit)
- SUV39H2 (suppressor of variegation 3-9 homolog 2)
- A0A8V0XAB0
- HDAC1 (histone deacetylase 1)
- PIWIL1 (piwi like RNA-mediated gene silencing 1)
- PPM1D (protein phosphatase, Mg2+/Mn2+ dependent 1D)
- TNRC18 (trinucleotide repeat containing 18)
- TDRD9 (tudor domain containing 9)
